PMC2075270 F1
Homo sapiens, Enrichr library PFOCR Pathways 2023

Study: PMC2075270
Set type: genes read from a pathway figure of a published paper
Resource: https://pfocr.wikipathways.org/

Genes (9):
- IRS2 (insulin receptor substrate 2)
- TSC1 (TSC complex subunit 1)
- PI3 (peptidase inhibitor 3)
- EEF2 (eukaryotic translation elongation factor 2)
- MTOR (mechanistic target of rapamycin kinase)
- IRS1 (insulin receptor substrate 1)
- INS2
- EEF2K (eukaryotic elongation factor 2 kinase)
- INS (insulin)
